Organism: Homo sapiens
Source: Harmonizome dataset DisGeNET Gene-Disease Associations
Set type: disease
Association: gene-disease associations curated from genetic association studies
Measurement: genetic association by data aggregation from genome-wide association and other genetic association studies

Genes (39):
NOS3, AAAS, RBM45, IL23A, IL13, AGA, GUCY1A1, POLG, CCK, POMC, HLA-DQB1, PNMA2, CRLF1, WNT2, MMP9, RET, IL22, SERPINB2, PTPN22, HLA-DQA1, KIT, VIPR1, S100A1, S100B, TP53,
NOS1, HLA-DRB1, TNF, NPNT, CALR, MMP2, RNASE2, LTA, IL10, TWNK, SERPINE1, FUT3, ISLR2, ECI1

Gene list: Achalasia
An esophageal disease that is characterized by an inability of the esophagus to move food toward the stomach resulting from the lower esophogeal sphincter not fully relaxing during swallowing. (Human Disease Ontology, DOID_9164)
Link: https://www.disgenet.org/browser/0/1/0/C1321756
